Organism: Homo sapiens
Source: miEAA, NPInter precursor

microRNAs (2):
- hsa-mir-150
- hsa-mir-181d

microRNA set: TIMM8B
